Organism: Danio rerio
Source: FishEnrichr library GO Molecular Function 2018
Set type: genes annotated to a Gene Ontology molecular function

Genes (232):
aff2, aff3, aff4, aptx, ascl1a, ascl1b, batf, bmal1a, bmal1b, camta2, cdc45, cdx4, cebp1, cebpa, cenps, cenpx, crlf3, dmc1, dnase1, dnmt1, eomesa, ets1, etv4, etv5b, fan1,
fen1, fosab, foxb1a, foxn4, foxo1a, foxo1b, foxo4, gb:ai877918, gb:am422109, gfi1b, grhl1, grhl2a, grhl2b, grhl3, gtf2h4, helt, her1, her2, her4.1, her5, her7, her8, hes1, hes2, hes3,
hes4, hes6, hira, hist1h2a1, hist1h2a5, hnf1a, hnf1ba, hnrnpdl, homeza, hoxa3a, hoxb1a, hoxb1b, hsf1, hsf2, hsf4, hsf5, kin, lef1, lin9, lmo2, LOC100001832, LOC100148620, LOC100150619, LOC100330167, LOC100330321,
LOC100333012, LOC100534908, LOC100535286, LOC100537032, LOC100537377, LOC100537584, LOC100538196, LOC101882607, LOC101882721, LOC101883936, LOC101883959, LOC101884037, LOC101886047, LOC101887036, LOC101887157, LOC103909914, LOC108184006, LOC557537, LOC563292, mafaa, mafbb, mafga, mafgb, mau2, mecp2,
mlf1, mlf2, mlh1, mlh3, mxtx2, myca, neurog1, nfe2l2a, nfyc, nhej1, npas2, nr4a2a, nr4a2b, nr5a1a, otx5, pax2a, pax6a, pitx1, pitx2, pitx3, plag1, polb, pole, polr2g, pparda,
ptf1a, purg, rad17, rad50, rad51, rag1, rag2, rbbp8, rbpja, rbpjb, rbpjl, recql4, recql5, rerea, rereb, rpa1, rpa2, rpa3, rreb1a, rreb1b, safb, sall1a, sall1b, sall2, sall3a,
sall3b, sall4, scrt1a, scrt1b, scrt2, si:ch1073-224n8, si:ch211-113a14, si:ch211-166g5, si:ch211-190p8, si:ch211-212k5, si:ch211-222k6, si:ch211-235i11, si:ch211-241b2, si:ch211-241e1, si:ch211-261d7, si:ch211-276c2, si:ch211-79k12, si:ch73-109d9, si:ch73-138e16, si:ch73-266f23, si:ch73-299h12, si:ch73-367f21, si:dkey-111k8, si:dkey-18a10, si:dkey-237m9,
si:dkey-262g12, si:dkey-66i24, si:dkey-77f5, sltm, snai1a, snai1b, snapc1a, snapc1b, sox32, spi1b, srfa, srfb, stat5a, supt3h, supt5h, supv3l1, taf1, taf2, taf4, taf4b, tbp, tbx5a, tcf7, tcf7l2, tead3a,
tead3b, tfap2b, tfcp2, ube2c, vax2, vezf1a, wdr76, zgc:110269, zgc:112977, zgc:136308, zgc:153116, zgc:162936, zgc:162948, zgc:163077, zgc:171727, zgc:171901, zgc:173714, zgc:174263, zgc:175284, zgc:193790, znf1070, znf1072, znf1073, znf1077, znf1078,
znf1079, znf296, znf341, znf423, znf45l, znf569l, znf6

Set: egr1
